# cell junction organization

Organism: Macaca mulatta
Source: Gene Ontology annotations
Aspect: biological process
Further genes annotated only to more specific terms: 377
Evidence codes: IEA electronic annotation

A process that is carried out at the cellular level which results in the assembly, arrangement of constituent parts, or disassembly of a cell junction. A cell junction is a specialized region of connection between two cells or between a cell and the extracellular matrix.

Genes annotated directly (2):
- AFDN (afadin, adherens junction formation factor): involved in, IEA
- MYO9A (myosin IXA): involved in, IEA

Identifier: GO:0034330
Synonyms: cell junction assembly and maintenance; cell junction organisation
Parent terms: is a cellular component organization
Child terms with annotated genes: cell junction assembly (191); cell junction maintenance (53); cell-cell junction organization (136); synapse organization (233); cell-substrate junction organization (24); cell junction disassembly (10)
